muscle cell of abdominal 1 ventral longitudinal muscle 2
Drosophila melanogaster, FlyBase phenotype annotations (phenotypic class, or the anatomical structure affected)

Any muscle cell (FBbt:00005074) that is part of some abdominal 1 ventral longitudinal muscle 2 (FBbt:00058474).

Identifier: FBbt:00000652
Synonyms: A1 VL2 cell
Parent terms: is a muscle cell of A1-7 ventral longitudinal muscle 2; is a abdominal 1 ventral longitudinal muscle cell; part of abdominal 1 ventral longitudinal muscle 2

Genes whose perturbation gives this phenotype (1):
- numb (numb): numb<1> PMID:8426233
